Organism: Mus musculus
Source: Alliance of Genome Resources curated wild-type expression
Aspect: anatomical structure

Genes expressed here (14):
- Adam12 (ADAM metallopeptidase domain 12): (TS23, RNA in situ) PMID:21267068
- Col2a1 (collagen, type II, alpha 1): (TS20, RNA in situ) PMID:24726282
- Col8a1 (collagen, type VIII, alpha 1): (TS23, RNA in situ) PMID:21267068
- Eomes (eomesodermin): (TS20, RNA in situ) PMID:10330501
- Foxf2 (forkhead box F2): (TS20, RNA in situ) PMID:14745957
- Gli1 (GLI-Kruppel family member GLI1): (TS20, RNA in situ) PMID:9152005
- Hoxd12 (homeobox D12): (TS20, RNA in situ) PMID:11850178
- Il16 (interleukin 16): (TS23, RNA in situ) PMID:21267068
- Podn (podocan): (TS23, RNA in situ) PMID:21267068
- Ptch1 (patched 1): (TS20, RNA in situ) PMID:9152005
- Sec16b (SEC16 homolog B, endoplasmic reticulum export factor): (TS23, RNA in situ) PMID:21267068
- Tbx2 (T-box 2): (TS20, RNA in situ) PMID:19248778
- Thsd7a (thrombospondin, type I, domain containing 7A): (TS23, RNA in situ) PMID:21267068
- Zim1 (zinc finger, imprinted 1): (TS23, RNA in situ) PMID:21267068

Further genes annotated to more specific terms (2):
Sox9, Stc1

Structure: forelimb digit 4 mesenchyme
Identifier: EMAPA:17440
Parent terms: is a forelimb digit mesenchyme; part of forelimb digit 4
Child terms with annotated genes: forelimb digit 4 metacarpus pre-cartilage condensation (2); forelimb digit 4 phalanx pre-cartilage condensation (2)
